Organism: Homo sapiens
Source: Harmonizome dataset Pathway Commons Protein-Protein Interactions
Set type: interacting protein
Association: protein-protein associations from low-throughput or high-throughput protein-protein interaction data
Measurement: association by data aggregation

Genes (50):
BLK, BLNK, BTK, CBL, CBLB, CD19, CD22, CD3E, CD5, CD79A, CSK, DAPP1, DOK1, E2F1, ELAVL1, FYN, GRB2, IBTK, INPP5D, INPPL1, ITPR1, ITPR2, ITPR3, LCK, LYN,
MAX, MYC, NCK1, PAG1, PIK3AP1, PIK3CA, PIK3CD, PIK3R1, PLCG1, PLCG2, PTK2, PTPN6, PTPRC, RASA1, SH3BP5, SH3KBP1, SHC1, SOS1, SRMS, STAM, SYK, TAF1, UBC, VAV2, ZAP70

Gene list: CD79B
CD79b molecule, immunoglobulin-associated beta. The B lymphocyte antigen receptor is a multimeric complex that includes the antigen-specific component, surface immunoglobulin (Ig). Surface Ig non-covalently associates with two other proteins, Ig-alpha and Ig-beta, which are necessary for expression and function of the B-cell antigen receptor. This gene encodes the Ig-beta protein of the B-cell antigen component. Alternatively spliced transcript variants encoding different isoforms have been described. [provided by RefSeq, Jul 2008] (NCBI Entrez Gene Database, 974)
Link: http://www.ncbi.nlm.nih.gov/gene/974
